Set: BREAST CANCER 3
Species: Homo sapiens
Database: Enrichr library DisGeNET
Set type: genes associated with a disease
Resource: https://www.disgenet.org

Genes (15):
BRCA1, BRCA2, BRCA3, ERBB2, ESR1, ESR2, GATA3, HIF1A, HMGA1, ID4, PIK3CA, RAD21, TP53, VEGFA, XRCC1
